loss of viability following replication fork stalling
Schizosaccharomyces pombe, PomBase single-locus phenotype annotations

A cell population phenotype in which a smaller than normal proportion of cells in the population remains viable after stalled replication forks accumulate.

Identifier: FYPO:0006323
Synonyms: decreased viability following replication fork stalling; loss of cell population viability following replication fork stalling
Parent terms: is a abnormal phenotype; is a cell population viability

Genes whose perturbation gives this phenotype (2):
- ctp1 (CtIP family endonuclease): ctp1delta (deletion, cell growth assay) PMID:29215009
- rad50 (DNA repair protein Rad50): rad50delta (deletion, cell growth assay) PMID:29215009
